# Multiple Abnormalities

Organism: Rattus norvegicus
Source: Rat Genome Database disease ontology annotations
Further genes annotated only to more specific terms: 1222
Evidence codes: ISO sequence orthology

Congenital abnormalities that affect more than one organ or body structure.

Genes annotated directly (40):
- Aff4 (ALF transcription elongation factor 4): ISO from CTD PMID:25730767
- mt-Cytb (cytochrome b, mitochondrial): ISO from ClinVar PMID:11601507
- Edn3 (endothelin 3): ISO from ClinVar PMID:25356970
- Cngb3 (cyclic nucleotide gated channel subunit beta 3): ISO from ClinVar PMID:15657609
- Tbx3 (T-box transcription factor 3): susceptibility, ISO PMID:10330342
- Col2a1 (collagen type II alpha 1 chain): ISO from ClinVar PMID:10353778
- Grhl3 (grainyhead-like transcription factor 3): ISO from ClinVar PMID:24360809
- Dchs2 (dachsous cadherin-related 2): ISO from ClinVar PMID:25741868
- Arid1b (AT-rich interaction domain 1B): ISO from ClinVar PMID:25356970
- H3f3a (H3.3 histone A): ISO from ClinVar PMID:24493739
- Nphp3 (nephrocystin 3): ISO PMID:18371931
- Tp63 (tumor protein p63): ISO from CTD PMID:21466819
- Tasp1 (taspase 1): ISO from ClinVar PMID:25741868
- Col4a1 (collagen type IV alpha 1 chain): ISO from ClinVar PMID:12525718
- Gper1 (G protein-coupled estrogen receptor 1): ISO from CTD PMID:21984484
- Gsk3b (glycogen synthase kinase 3 beta): ISO from CTD PMID:22975441
- Vps13b (vacuolar protein sorting 13 homolog B): susceptibility, ISO PMID:12730828
- Nrxn1 (neurexin 1): ISO from CTD PMID:18057082
- Hhat (hedgehog acyltransferase): ISO from ClinVar PMID:15075292
- Myt1l (myelin transcription factor 1-like): ISO from ClinVar PMID:25741868
- Dock1 (dedicator of cyto-kinesis 1): ISO from ClinVar PMID:17670792
- Chd7 (chromodomain helicase DNA binding protein 7): ISO from ClinVar PMID:25356970
- Pold1 (DNA polymerase delta 1, catalytic subunit): ISO from CTD PMID:23770608
- Bmal1 (basic helix-loop-helix ARNT like 1): ISO from CTD PMID:24652800
- Chuk (component of inhibitor of nuclear factor kappa B kinase complex): ISO from CTD PMID:20961246
- Setbp1 (SET binding protein 1): ISO from CTD PMID:20436468
- Scn5a (sodium voltage-gated channel alpha subunit 5): ISO from ClinVar PMID:10471492
- Fgfr2 (fibroblast growth factor receptor 2): ISO from CTD PMID:10631169
- Unc45b (unc-45 myosin chaperone B): ISO from ClinVar PMID:12356907
- Ctnnb1 (catenin beta 1): ISO from CTD PMID:22975441
- Cnot1 (CCR4-NOT transcription complex, subunit 1): ISO from ClinVar PMID:25741868
- Bcs1l (BCS1 ubiquinol-cytochrome c reductase complex chaperone): susceptibility, ISO PMID:11528392
- Sall1 (spalt-like transcription factor 1): ISO PMID:11102974; ISO PMID:16088922
- Kmt2d (lysine methyltransferase 2D): ISO from ClinVar PMID:12482968
- Sptbn1 (spectrin, beta, non-erythrocytic 1): ISO PMID:12543979
- Cdh3 (cadherin 3): susceptibility, ISO PMID:15805154
- Pten (phosphatase and tensin homolog): ISO from CTD PMID:18759867
- Kras (KRAS proto-oncogene, GTPase): ISO PMID:17056636
- Crlf1 (cytokine receptor-like factor 1): susceptibility, ISO PMID:12509788
- Ankrd11 (ankyrin repeat domain 11): ISO from ClinVar PMID:25356970

Identifier: DOID:9007653
Synonyms: MULTIPLE CONGENITAL ANOMALIES; Multisystem Disorder
Parent terms: is a Congenital Abnormalities
Child terms with annotated genes: Wolf-Hirschhorn syndrome (6); Costello syndrome (8); Donohue syndrome (1); Carney complex (2); monilethrix (3); Netherton syndrome (3); Weill-Marchesani syndrome (6); Barth syndrome (3); visceral heterotaxy (54); Seckel syndrome (11); asphyxiating thoracic dystrophy (44); Bamforth-Lazarus syndrome (2); Bart-Pumphrey syndrome (1); branchiooculofacial syndrome (2); Ogden syndrome (1); CHARGE syndrome (12); Marshall-Smith syndrome (1); Koolen de Vries syndrome (1); Townes-Brocks syndrome (2); Fontaine progeroid syndrome (1); 3MC syndrome (5); Baraitser-Winter syndrome (2); Warburg micro syndrome (4); Van Maldergem syndrome (3); Van der Woude syndrome (4); ciliopathy (219); hypoparathyroidism-retardation-dysmorphism syndrome (1); chromosome 19q13.11 deletion syndrome (1); chromosome 1q21.1 deletion syndrome (2); chromosome 2p16.1-p15 deletion syndrome (1); SATB2-associated syndrome (2); fibrochondrogenesis (2); Holt-Oram syndrome (3); Kabuki syndrome (8); ablepharon macrostomia syndrome (1); Char syndrome (1); Ritscher-Schinzel syndrome (5); megacystis-microcolon-intestinal hypoperistalsis syndrome (6); ulnar-mammary syndrome (1); hand-foot-genital syndrome (1); Smith-Magenis syndrome (10); congenital secretory sodium diarrhea 3 (1); Pierson syndrome (3); Potocki-Lupski syndrome (2); prune belly syndrome (3); 3-hydroxyisobutryl-CoA hydrolase deficiency (2); ZTTK syndrome (1); combined pituitary hormone deficiency 4 (1); combined or isolated pituitary hormone deficiency 1 (4); Pan-Chung-Bellen syndrome (1); kyphomelic dysplasia (1); autosomal dominant intellectual developmental disorder 22 (1); Arboleda-Tham syndrome (3); vertebral anomalies and variable endocrine and T-cell dysfunction (1); hyperphosphatasia with impaired intellectual development syndrome (7); Sifrim-Hitz-Weiss syndrome (2); desmosterolosis (1); Al Kaissi syndrome (1); joint laxity, short stature, and myopia (1); mucolipidosis II alpha/beta (2)
